Organism: Homo sapiens
Source: Harmonizome dataset DisGeNET Gene-Disease Associations
Set type: disease
Association: gene-disease associations curated from genetic association studies
Measurement: genetic association by data aggregation from genome-wide association and other genetic association studies

Genes (23):
- ERCC6 (ERCC excision repair 6, chromatin remodeling factor)
- FIGLA (folliculogenesis specific bHLH transcription factor)
- MCM8 (minichromosome maintenance 8 homologous recombination repair factor)
- FMR1 (fragile X messenger ribonucleoprotein 1)
- SYCE1 (synaptonemal complex central element protein 1)
- NR5A1 (nuclear receptor subfamily 5 group A member 1)
- FOXL2 (forkhead box L2)
- XPNPEP2 (X-prolyl aminopeptidase 2)
- NOBOX (NOBOX oogenesis homeobox)
- MSH5 (mutS homolog 5)
- CYP2C19 (cytochrome P450 family 2 subfamily C member 19)
- MCM9 (minichromosome maintenance 9 homologous recombination repair factor)
- DIAPH2 (diaphanous related formin 2)
- ACE (angiotensin I converting enzyme)
- NFE2L2 (NFE2 like bZIP transcription factor 2)
- POF1B (POF1B actin binding protein)
- FANCM (FA complementation group M)
- WT1 (WT1 transcription factor)
- GDF9 (growth differentiation factor 9)
- CYP2E1 (cytochrome P450 family 2 subfamily E member 1)
- STAG3 (STAG3 cohesin complex component)
- BMP15 (bone morphogenetic protein 15)
- HFM1 (helicase for meiosis 1)

Set: Premature Ovarian Failure
An ovarian disease where ovaries do not produce estrogen despite high levels of circulating gonadotropins in women under 40. (Human Disease Ontology, DOID_5426)
Link: https://www.disgenet.org/browser/0/1/0/C1837008
